Organism: Homo sapiens
Source: Harmonizome dataset COSMIC Cell Line Gene CNV Profiles
Set type: cell line
Association: gene-cell line associations by copy number variation of gene across cell lines
Measurement: copy number variation by microarray

High copy number (1):
- IGLL5 (immunoglobulin lambda like polypeptide 5)

Low copy number (27):
MAGEC3 MAGEC1 SPANXC SPANXA2 SPANXA2-OT1 LSP1P3 TMEM212 PLD1 FNDC3B CDV3 CARD17P CARD18 IGHE FAM30A VCX PNPLA4 IGHD LINC00221 LINC00226 IGHG1 ADAM6 STS PSG4 LOC284344 IFNA8
IFNA1 IFNE

Gene list: A3-KAW
